Organism: Gallus gallus
Source: Gene Ontology annotations
Aspect: biological process
Evidence codes: IEA electronic annotation

Genes annotated directly (1):
- ENPP1 (ectonucleotide pyrophosphatase/phosphodiesterase 1): involved in, IEA

Further genes annotated to more specific terms (2):
- PAPSS1
- PAPSS2

GO term: 3'-phosphoadenosine 5'-phosphosulfate metabolic process
The chemical reactions and pathways involving 3'-phosphoadenosine 5'-phosphosulfate, a naturally occurring mixed anhydride. It is an intermediate in the formation of a variety of sulfo compounds in biological systems.
Identifier: GO:0050427
Synonyms: 3'-phosphoadenosine 5'-phosphosulfate metabolism; 3'-phosphoadenosine 5'-phosphosulphate metabolic process; 3'-phosphoadenosine 5'-phosphosulphate metabolism; 3'-phosphoadenylyl-sulfate metabolic process; 3'-phosphoadenylyl-sulfate metabolism; adenosine 3'-phosphate 5'-phosphosulfate metabolic process
Parent terms: is a sulfur compound metabolic process; is a purine ribonucleotide metabolic process; is a purine ribonucleoside bisphosphate metabolic process; is a oxoacid metabolic process
Child terms with annotated genes: 3'-phosphoadenosine 5'-phosphosulfate biosynthetic process (2)
